PMC8124392-ijms-22-04851.nxml--Silenced DUB ZUP1
Homo sapiens, Enrichr library Rummagene transcription factors

Study: PMC8124392
Set type: gene sets mined from supplementary tables of open-access papers
Resource: https://rummagene.com/

Genes (56):
- CREB1 (cAMP responsive element binding protein 1)
- PJA2 (praja ring finger ubiquitin ligase 2)
- FUBP3 (far upstream element binding protein 3)
- ZC3H15 (zinc finger CCCH-type containing 15)
- PDIA4 (protein disulfide isomerase family A member 4)
- BTBD2 (BTB domain containing 2)
- CORO1C (coronin 1C)
- RPL29 (ribosomal protein L29)
- DLG3 (discs large MAGUK scaffold protein 3)
- RPS25 (ribosomal protein S25)
- MARCKS (myristoylated alanine rich protein kinase C substrate)
- UBE2L5 (ubiquitin conjugating enzyme E2 L5)
- USP1 (ubiquitin specific peptidase 1)
- GTF2H1 (general transcription factor IIH subunit 1)
- RNF2 (ring finger protein 2)
- PES1 (pescadillo ribosomal biogenesis factor 1)
- USP42 (ubiquitin specific peptidase 42)
- GABPA (GA binding protein transcription factor subunit alpha)
- TCP11L2 (t-complex 11 like 2)
- GNA12 (G protein subunit alpha 12)
- RAD50 (RAD50 double strand break repair protein)
- ARMCX5-GPRASP2 (ARMCX5-GPRASP2 readthrough)
- CCDC124 (coiled-coil domain containing 124)
- GPRASP2 (G protein-coupled receptor associated sorting protein 2)
- CPD (carboxypeptidase D)
- DNAJC21 (DnaJ heat shock protein family (Hsp40) member C21)
- HMOX1 (heme oxygenase 1)
- CUL2 (cullin 2)
- PSMC6 (proteasome 26S subunit, ATPase 6)
- USP7 (ubiquitin specific peptidase 7)
- UBE2L3 (ubiquitin conjugating enzyme E2 L3)
- CEP170 (centrosomal protein 170)
- PRKAR2A (protein kinase cAMP-dependent type II regulatory subunit alpha)
- WARS1 (tryptophanyl-tRNA synthetase 1)
- GLUL (glutamate-ammonia ligase)
- CCND2 (cyclin D2)
- USP9X (ubiquitin specific peptidase 9 X-linked)
- AAMP (angio associated migratory cell protein)
- ARAF (A-Raf proto-oncogene, serine/threonine kinase)
- USP11 (ubiquitin specific peptidase 11)
- UBR7 (ubiquitin protein ligase E3 component n-recognin 7)
- SETD3 (SET domain containing 3, actin N3(tau)-histidine methyltransferase)
- SMARCD2 (SWI/SNF related BAF chromatin remodeling complex subunit D2)
- ARHGAP17 (Rho GTPase activating protein 17)
- RPL13A (ribosomal protein L13a)
- VHL (von Hippel-Lindau tumor suppressor)
- LSR (lipolysis stimulated lipoprotein receptor)
- IFT81 (intraflagellar transport 81)
- RPS7 (ribosomal protein S7)
- TMEM259 (transmembrane protein 259)
- BUB3 (BUB3 mitotic checkpoint protein)
- MICALL1 (MICAL like 1)
- ZNF598 (zinc finger protein 598, E3 ubiquitin ligase)
- PCNA (proliferating cell nuclear antigen)
- CORO7 (coronin 7)
- SEPTIN6 (septin 6)
